GO term: L-glutamate dehydrogenase (NADP+) activity
Species: Candida tropicalis MYA-3404
Database: Gene Ontology annotations
Description: Catalysis of the reaction: L-glutamate + NADP+ + H2O = 2-oxoglutarate + NH4+ + NADPH + H+.
Identifier: GO:0004354
Parent terms: is a L-glutamate dehydrogenase [NAD(P)+] activity
Aspect: molecular function
Evidence codes: IEA electronic annotation

Genes annotated directly (1):
- GDH3 (glutamate dehydrogenase (NADP(+))): enables, IEA
